# AGBL1-AS1

Organism: Homo sapiens
Source: Enrichr library lncHUB lncRNA Co-Expression
Set type: genes whose expression correlates most with the named gene across public RNA-seq samples
Resource: https://amp.pharm.mssm.edu/lnchub/

Genes (100):
- KRT6B (keratin 6B)
- SMCO1 (single-pass membrane protein with coiled-coil domains 1)
- TRPM8 (transient receptor potential cation channel subfamily M member 8)
- TMEM225 (transmembrane protein 225)
- GJB6 (gap junction protein beta 6)
- BNC1 (basonuclin zinc finger protein 1)
- ASB18 (ankyrin repeat and SOCS box containing 18)
- TEX54 (testis expressed 54)
- GJB3 (gap junction protein beta 3)
- MYLK2 (myosin light chain kinase 2)
- KRT6A (keratin 6A)
- RPL3L (ribosomal protein L3 like)
- DAOA (D-amino acid oxidase activator)
- DSG3 (desmoglein 3)
- DSP (desmoplakin)
- SFN (stratifin)
- MEAK7 (MTOR associated protein MEAK7)
- PKP1 (plakophilin 1)
- AGBL1 (AGBL carboxypeptidase 1)
- PKP3 (plakophilin 3)
- SACK1G (scaffolding CK1 anchoring protein G)
- IPPK (inositol-pentakisphosphate 2-kinase)
- CLCA2 (chloride channel accessory 2)
- ACTA1 (actin alpha 1, skeletal muscle)
- OR4K2 (olfactory receptor family 4 subfamily K member 2)
- MYPN (myopalladin)
- SMTNL1 (smoothelin like 1)
- LMOD2 (leiomodin 2)
- SPATA3 (spermatogenesis associated 3)
- KRT14 (keratin 14)
- CDH3 (cadherin 3)
- DENND2C (DENN domain containing 2C)
- HES2 (hes family bHLH transcription factor 2)
- LDB3 (LIM domain binding 3)
- KRT16 (keratin 16)
- YIPF7 (Yip1 domain family member 7)
- GOLGA6D (golgin A6 family member D)
- GOLGA8F (golgin A8 family member F)
- APOBEC2 (apolipoprotein B mRNA editing enzyme catalytic subunit 2)
- TAAR5 (trace amine associated receptor 5)
- FAM221B (family with sequence similarity 221 member B)
- MYH13 (myosin heavy chain 13)
- LRRC30 (leucine rich repeat containing 30)
- SACK1B (scaffolding CK1 anchoring protein B)
- KRT5 (keratin 5)
- PROP1 (PROP paired-like homeobox 1)
- SERPINB5 (serpin family B member 5)
- OR9Q1 (olfactory receptor family 9 subfamily Q member 1)
- SLC35G5 (solute carrier family 35 member G5)
- FABP5 (fatty acid binding protein 5)
- ADGRF4 (adhesion G protein-coupled receptor F4)
- FAT2 (FAT atypical cadherin 2)
- GJB2 (gap junction protein beta 2)
- KBTBD13 (kelch repeat and BTB domain containing 13)
- DUSP29 (dual specificity phosphatase 29)
- DSC3 (desmocollin 3)
- OR2B3 (olfactory receptor family 2 subfamily B member 3)
- PPP1R3A (protein phosphatase 1 regulatory subunit 3A)
- ASB15 (ankyrin repeat and SOCS box containing 15)
- KLHL40 (kelch like family member 40)
- KCNA7 (potassium voltage-gated channel subfamily A member 7)
- DHRS7C (dehydrogenase/reductase 7C)
- OR5W2 (olfactory receptor family 5 subfamily W member 2)
- MYOT (myotilin)
- CAVIN4 (caveolae associated protein 4)
- OR2T29 (olfactory receptor family 2 subfamily T member 29)
- UCP3 (uncoupling protein 3)
- C10orf71 (chromosome 10 open reading frame 71)
- MYOZ1 (myozenin 1)
- SLC35G4 (solute carrier family 35 member G4)
- MICALL1 (MICAL like 1)
- FSD2 (fibronectin type III and SPRY domain containing 2)
- STRIT1 (small transmembrane regulator of ion transport 1)
- TMOD4 (tropomodulin 4)
- SLC35G3 (solute carrier family 35 member G3)
- OR2T5 (olfactory receptor family 2 subfamily T member 5)
- DUSP7 (dual specificity phosphatase 7)
- DEFB118 (defensin beta 118)
- GOLGA6B (golgin A6 family member B)
- GSDMC (gasdermin C)
- CST8 (cystatin 8)
- FGF6 (fibroblast growth factor 6)
- HTR7 (5-hydroxytryptamine receptor 7)
- GOLGA6C (golgin A6 family member C)
- ABRA (actin binding Rho activating protein)
- GJB5 (gap junction protein beta 5)
- KRT75 (keratin 75)
- DSC2 (desmocollin 2)
- TMEM154 (transmembrane protein 154)
- NFILZ (NFIL3 like basic leucine zipper)
- CACNA1S (calcium voltage-gated channel subunit alpha1 S)
- LMOD3 (leiomodin 3)
- XIRP1 (xin actin binding repeat containing 1)
- KLHL33 (kelch like family member 33)
- FBP2 (fructose-bisphosphatase 2)
- ACTN3 (actinin alpha 3)
- AMPD1 (adenosine monophosphate deaminase 1)
- KRT6C (keratin 6C)
- CYLC2 (cylicin 2)
- FBXO40 (F-box protein 40)
